intralumenal vesicle formation
Mus musculus, Gene Ontology annotations

The invagination of the endosome membrane and resulting formation of a vesicle within the lumen of the endosome.

Identifier: GO:0070676
Synonyms: endosome membrane budding
Parent terms: is a vesicle budding from membrane; is a endosome organization
Aspect: biological process
Evidence codes: IEA electronic annotation; ISO sequence orthology

Genes annotated directly (2):
- Snx3 (sorting nexin 3): involved in, ISO
- Rilp (Rab interacting lysosomal protein): involved in, IEA; ISO
